nail disease
Danio rerio, Alliance of Genome Resources disease annotations

An integumentary system disease that is located in nail.

Identifier: DOID:4123
Synonyms: nail diseases
Parent terms: is a integumentary system disease; is a skin disease
Child terms with annotated genes: pachyonychia congenita (10); T-cell immunodeficiency, congenital alopecia, and nail dystrophy (1); dermatopathia pigmentosa reticularis (7); pure hair and nail ectodermal dysplasia (5); photosensitive trichothiodystrophy 1 (1); chronic mucocutaneous candidiasis (11); Malformed Nails (16); Leukonychia Totalis (3); nail-patella syndrome (4)
Evidence codes: IEA electronic annotation

Associated genes (1):
- foxn1 (forkhead box N1): implicated via orthology, IEA based on FOXN1 (Hsa)

Further genes annotated to more specific terms (46):
krt96, mapk8a, krt97, pex1, ldb1a, cyt1l, krt92, col7a1, msx1a, il17a/f1, tp63, plcd1b, hoxc13a, traf3ip2a, krt8, fzd6, zgc:158846, hoxc13b, il17rc, lmx1ba, mapk8b, setbp1, il17ra1a, atp6v1b2b, smarcad1a,
lmx1bb, stat1b, krt17, wu:fl23c11, smarcad1b, atp6v1b2a, tbc1d24, krt15, krt91, traf3ip2b, ercc2, celsr1b, rspo4, cast, krt5, cyt1, plcd1a, stat1a, ldb1b, il17a/f3, celsr1a
